Organism: Schizosaccharomyces pombe
Source: Gene Ontology annotations
Aspect: cellular component
Evidence codes: IBA biological aspect of ancestor; ISO sequence orthology

Genes annotated directly (2):
- erf4 (palmitoyltransferase complex subunit Erf4): part of, IBA
- erf2 (palmitoyltransferase Erf2): part of, ISO

GO term: endoplasmic reticulum palmitoyltransferase complex
A complex of the endoplasmic reticulum that catalyzes S-palmitoylation, the addition of palmitate (C16:0) or other long-chain fatty acids to proteins at a cysteine residue.
Identifier: GO:0031211
Parent terms: is a palmitoyltransferase complex; is a endoplasmic reticulum protein-containing complex
